H2AC6 (Homo sapiens): relations recorded in curated interaction databases

H2AC6 interacts with AIRE (BioGRID) [PMID 20085707]; APEX1 (BIND) [PMID 15674341]; ATF2 (BIND) [PMID 15546613]; BAG6 (IntAct) [PMID 32814053]; CAMK2A (IntAct/BioGRID) [PMID 31980649]; CCNF (BioGRID) [PMID 36114006]; CIT (BioGRID) [PMID 31586073]; CTNNB1 (BIND) [PMID 15735679]; DDX3X (IntAct) [PMID 22810585]; DDX5 (BIND) [PMID 15660129]; E2F1 (BIND) [PMID 11799066, 11799067, 12808131]; E2F4 (BIND) [PMID 11799066, 11799067, 15525513, 15782160]; ELK4 (IntAct/BioGRID) [PMID 31980649]; EP300 (BIND) [PMID 11314031]; FANCD2 (BioGRID) [PMID 31180492]; H2AZ1 (BioGRID) [PMID 35271311]; H2BC21 (BioGRID) [PMID 35271311]; H4C1 (BIND) [PMID 15688035]; H4C11 (BIND) [PMID 15688035]; H4C12 (BIND) [PMID 15688035]; H4C13 (BIND) [PMID 15688035]; H4C14 (BIND) [PMID 15688035]; H4C15 (BIND) [PMID 15688035]; H4C16 (BIND) [PMID 15688035]; H4C2 (BIND) [PMID 15688035].
H2AC6 interacts with H4C3 (BIND) [PMID 15688035]; H4C4 (BIND) [PMID 15688035]; H4C5 (BIND) [PMID 15688035]; H4C6 (BIND) [PMID 15688035]; H4C8 (BIND) [PMID 15688035]; H4C9 (BIND) [PMID 15688035]; HDAC1 (BIND) [PMID 15674334]; HEMGN (BioGRID) [PMID 24740910]; HEXIM1 (BioGRID) [PMID 29845934]; HMGA1 (BioGRID) [PMID 35271311]; HMGA2 (BioGRID) [PMID 36835656]; HNRNPD (BioGRID) [PMID 26318153]; ITGA4 (BioGRID) [PMID 22623428]; JUN (BIND) [PMID 15546613]; KDM5A (BIND) [PMID 15949438]; KIF20A (BioGRID) [PMID 31586073]; KLF11 (IntAct) [PMID 32814053]; KPNA4 (IntAct) [PMID 22810585]; LARP7 (BioGRID) [PMID 29845934]; LATS1 (BioGRID) [PMID 35941108]; MAX (BIND) [PMID 12808131]; MCM2 (BioGRID) [PMID 25963833]; MCM5 (BioGRID) [PMID 25963833]; MED1 (BIND) [PMID 15989967]; MED21 (BIND) [PMID 15989967].
H2AC6 interacts with MEPCE (BioGRID) [PMID 29845934]; METTL14 (BioGRID) [PMID 36597993]; MITF (BIND) [PMID 15716956]; MTNR1A (IntAct/BioGRID) [PMID 26514267]; MYC (BIND) [PMID 12808131, 15856024]; MYLK2 (IntAct/BioGRID) [PMID 31980649]; NEK4 (IntAct/BioGRID) [PMID 25798074]; NLRP7 (BioGRID) [PMID 33838681]; NPM1 (BioGRID) [PMID 30532072]; NUCKS1 (BioGRID) [PMID 35271311]; NUDCD2 (BioGRID) [PMID 32665550]; NUMA1 (BioGRID) [PMID 35271311]; NUP35 (BioGRID) [PMID 32344865]; NUPR1 (BioGRID) [PMID 32780723]; PARP1 (BioGRID) [PMID 35271311]; PAX3 (BIND) [PMID 15688035]; PIAS1 (BioGRID) [PMID 34537242]; PINK1 (BioGRID) [PMID 31300519]; PLEKHA4 (BioGRID) [PMID 31091453]; PML (BioGRID) [PMID 30532072]; POLR2A (BIND) [PMID 15899964]; POLRMT (BIND) [PMID 16079853]; PRKCB (IntAct/BioGRID) [PMID 31980649]; RALBP1 (IntAct/BioGRID) [PMID 31980649]; RARA (BioGRID) [PMID 30532072].
H2AC6 interacts with RB1 (BIND) [PMID 15716956, 15949438]; RBL2 (BIND) [PMID 15525513, 15949438]; RBX1 (BioGRID) [PMID 30349055]; REST (BioGRID) [PMID 27976729]; RHOBTB1 (BIND) [PMID 15949438]; RIGI (BioGRID) [PMID 32513696]; RPS6KA3 (IntAct/BioGRID) [PMID 31980649]; SLFN11 (BioGRID) [PMID 33536335]; SMARCA4 (BIND) [PMID 15780937]; SP1 (BIND) [PMID 11314031, 15674334]; SP3 (BIND) [PMID 11314031]; TAF1 (BIND) [PMID 12808131, 15899964]; TAF4B (BIND) [PMID 15601843]; TBRG4 (BioGRID) [PMID 32877691]; TFAP2B (IntAct/HPRD) [PMID 16169070]; TOP2A (BioGRID) [PMID 35271311]; TP53 (BIND) [PMID 15660129, 15674334, 15856012, 15989967, 16009130]; TP63 (BIND) [PMID 15856012]; TP73 (BIND) [PMID 15856012, 15893728]; TRIM67 (BioGRID) [PMID 36215168]; VIRMA (BioGRID) [PMID 29507755]; VRK1 (BioGRID) [PMID 28927264]; WDR76 (BioGRID) [PMID 31353912]; ZBTB17 (BIND) [PMID 15856024, 16142238].